Organism: Homo sapiens
Source: miEAA, MNDR precursor

microRNAs (7):
hsa-mir-21, hsa-mir-376b, hsa-mir-384, hsa-mir-125b-1, hsa-mir-208a, hsa-mir-125b-2, hsa-mir-146a

microRNA set: myocardial ischaemia-reperfusion (I/R) injury
